PE(18:1(11Z)/20:4(8Z,11Z,14Z,17Z))
Homo sapiens, Harmonizome dataset HMDB Metabolites of Enzymes

Link: http://www.hmdb.ca/metabolites/HMDB09037
Set type: metabolite
Association: protein-metabolite associations by manual literature curation
Measurement: association by literature curation

Genes (42):
- ABHD4 (abhydrolase domain containing 4, N-acyl phospholipase B)
- ATP10A (ATPase phospholipid transporting 10A (putative))
- ATP10B (ATPase phospholipid transporting 10B (putative))
- ATP10D (ATPase phospholipid transporting 10D (putative))
- ATP11A (ATPase phospholipid transporting 11A)
- ATP11B (ATPase phospholipid transporting 11B (putative))
- ATP11C (ATPase phospholipid transporting 11C (ATP11C blood group))
- ATP8A1 (ATPase phospholipid transporting 8A1)
- ATP8A2 (ATPase phospholipid transporting 8A2)
- ATP8B1 (ATPase phospholipid transporting 8B1)
- ATP8B2 (ATPase phospholipid transporting 8B2)
- ATP8B3 (ATPase phospholipid transporting 8B3)
- ATP8B4 (ATPase phospholipid transporting 8B4 (putative))
- ATP9A (ATPase phospholipid transporting 9A)
- CEPT1 (choline/ethanolamine phosphotransferase 1)
- NAPEPLD (N-acyl phosphatidylethanolamine phospholipase D)
- PEBP1 (phosphatidylethanolamine binding protein 1)
- PEBP4 (phosphatidylethanolamine binding protein 4)
- PEMT (phosphatidylethanolamine N-methyltransferase)
- PISD (phosphatidylserine decarboxylase)
- PLA2G10 (phospholipase A2 group X)
- PLA2G12B (phospholipase A2 group XIIB)
- PLA2G1B (phospholipase A2 group IB)
- PLA2G2D (phospholipase A2 group IID)
- PLA2G2E (phospholipase A2 group IIE)
- PLA2G2F (phospholipase A2 group IIF)
- PLA2G3 (phospholipase A2 group III)
- PLA2G4A (phospholipase A2 group IVA)
- PLA2G4B (phospholipase A2 group IVB)
- PLA2G5 (phospholipase A2 group V)
- PLA2G6 (phospholipase A2 group VI)
- PLD1 (phospholipase D1)
- PLD2 (phospholipase D2)
- PLD3 (phospholipase D family member 3)
- PLD4 (phospholipase D family member 4)
- PLSCR1 (phospholipid scramblase 1)
- PLSCR2 (phospholipid scramblase 2)
- PLSCR3 (phospholipid scramblase 3)
- PLSCR4 (phospholipid scramblase 4)
- PLSCR5 (phospholipid scramblase family member 5)
- PLTP (phospholipid transfer protein)
- SELENOI (selenoprotein I)
